KMT5A (Homo sapiens): relations recorded in MSigDB transcription factor motif sets

KMT5A has its expression controlled by E2F1; E2F4; ELK1; ETS1; GABPB1; MYB; PAX2; PITX2; RB1; SP1; TFDP1; TFDP2.